# malate-CoA ligase activity

Organism: Bos taurus
Source: Gene Ontology annotations
Aspect: molecular function
Evidence codes: IEA electronic annotation

Catalysis of the reaction: ATP + malate + CoA = ADP + phosphate + malyl-CoA.

Genes annotated directly (2):
- SUCLA2 (succinate-CoA ligase ADP-forming subunit beta): enables, IEA
- SUCLG1 (succinate-CoA ligase GDP/ADP-forming subunit alpha): enables, IEA

Identifier: GO:0050074
Parent terms: is a CoA-ligase activity
